Organism: Drosophila melanogaster
Source: FlyEnrichr library GO Biological Process GeneRIF Predicted zscore
Set type: genes predicted for the term from their co-expression with genes already linked to it

Genes (47):
- Stat92E (Signal-transducer and activator of transcription protein at 92E)
- Mmp1 (Matrix metalloproteinase 1)
- Hem (HEM-protein)
- insc (inscuteable)
- mew (multiple edematous wings)
- cher (cheerio)
- Cyfip (Cytoplasmic FMR1 interacting protein)
- Rok (Rho kinase)
- mys (myospheroid)
- Atg9 (Autophagy-related 9)
- Rac2 (Rac2)
- rhea (rhea)
- mib1 (mind bomb 1)
- l(2)gl (lethal (2) giant larvae)
- fra (frazzled)
- kug (kugelei)
- Myo31DF (Myosin 31DF)
- Rho1 (Rho1)
- klar (klarsicht)
- LanB2 (Laminin B2)
- mbc (myoblast city)
- LanB1 (LanB1)
- gbb (glass bottom boat)
- Mlc-c (Myosin light chain cytoplasmic)
- Rme-8 (Receptor mediated endocytosis 8)
- Chc (Clathrin heavy chain)
- cv-2 (crossveinless 2)
- Sec61alpha (Sec61 alpha subunit)
- zip (zipper)
- TM9SF2 (Transmembrane 9 superfamily protein member 2)
- Spn42Da (Serpin 42Da)
- Pak (p21-activated kinase)
- Catsup (Catecholamines up)
- Tak1 (TGF-beta activated kinase 1)
- Socs36E (Suppressor of cytokine signaling at 36E)
- kel (kelch)
- hay (haywire)
- ALiX (ALG-2 interacting protein X)
- puc (puckered)
- Gli (Gliotactin)
- dia (diaphanous)
- Vps2 (Vacuolar protein sorting 2)
- l(2)gd1 (lethal (2) giant discs 1)
- Dredd (Death related ced-3/Nedd2-like caspase)
- pain (painless)
- Rel (Relish)
- Tollo (tollo)

Gene list: engulfment of apoptotic cell (GO:0043652)
